Organism: Homo sapiens
Source: Enrichr library Rummagene signatures
Set type: gene sets mined from supplementary tables of open-access papers
Resource: https://rummagene.com/

Labelled up (500):
BUB1B, TMEM121, CLSPN, CD82, ZBTB46, TK1, ARHGAP11A, CDC25C, PKN3, AGMAT, FAM163B, SAPCD2, ANKRD35, CDKN2C, DLGAP5, PCED1B, ARHGAP33, RBPJ, MAP4K3, SHCBP1, CTLA4, TMPRSS3, FSD1, IQGAP3, CCDC150,
POLR1E, IFI27, SLC1A4, GOLIM4, HJURP, GGTLC2, RASD1, TPX2, TP73, PDGFA, ASF1B, ATN1, MTHFD1, PLAGL1, RUNX2, CHEK2, CD79B, CRIM1, TIAM2, DNPH1, GGT3P, DHFR2, ATP8B4, KIR2DS1, TMPO,
TTYH3, KIF14, TSC22D1, AHI1, PDLIM7, SIRPB1, PARPBP, MYO7A, APOBEC3F, GLDC, CENPQ, MAD2L1, GZMH, ADAT2, SPC24, SYNGR2, HMOX1, ASB2, TYMS, STIL, SLC29A1, LAYN, GINS2, ALDH3A2, KIR2DL5B,
LMCD1, SYNGR3, GGT2P, TBC1D4, KIR2DS4, MYL6B, VSIG10, DHFR, RNASEH2A, TROAP, RGS4, RACGAP1, SOX4, GNG4, CPNE2, DEPDC1B, TNIP3, IFI27L2, PDE7B, DSN1, HELLS, FAM184A, FBXO43, FANCC, KNTC1,
GTSE1, APOBEC3D, ACP5, KIR3DL3, ORC6, MCM7, RASGEF1A, RGS1, SLC27A2, GPR137B, CCDC50, NAB1, ENTPD1, FAM3C, P2RY1, RDH5, MYB, DUSP16, SH3BGRL2, PLK4, LRRC20, ENPEP, OGG1, MINPP1, LIN9,
APOBEC3B, CHEK1, LAIR2, DIRAS2, FANCD2, CKAP2L, ABCA2, METTL8, DMC1, FAM174B, GGTLC3, CCNB2, KIF15, PDLIM4, ACOT7, NDFIP2, MEX3B, TRAIP, NAALADL1, CDC25A, AFAP1L2, PTMS, AURKA, BARD1, RRM2,
ARL3, FEN1, L1CAM, VDR, FLT1, KLRB1, DGKH, POLD1, PAM, TUBB, NCAPH, BRCA2, INPP5F, MYBL2, CENPH, PRC1, ASPM, ZNF367, CD200R1L, HAVCR1, KLF7, KIF2C, BTBD16, DTL, FAIM2,
CENPA, SECTM1, STMN1, FBXO10, CDCA8, KCNK5, MSI2, PRRG4, KIR2DL2, WDR62, COL9A2, DUSP4, CENPW, CEP152, ID3, TOX, POC1A, NEBL, MT3, FANCI, KIR2DL5A, RAD54L, ABHD8, RECQL4, SKA3,
AKAP5, APOBEC3G, EZH2, KIF4B, SPAG5, KIF4A, ESCO2, LIG1, SIRPG, FUT8, REEP2, HECTD2, MYO5B, FKBP1A, ASMT, SLC16A11, ECT2, CHST12, E2F7, BTLA, NUDT1, SQLE, RAB3GAP1, CTTNBP2NL, RAD51,
SFXN5, CDK1, DSCC1, CKS1B, TSHZ2, YPEL2, KIF23, ZNF282, ITGAE, LAG3, CXCR6, SPRY1, HLA-DMA, SNX9, ETV1, POLA2, GZMB, DIXDC1, ADPRH, CD200, BUB1, CCNA2, GNA15, CAMK1, SLC2A8,
CDCA7L, KIR3DS1, OGN, MCM10, SERP2, APOBEC3H, ACP6, DNA2, CBR3, RFX2, ADCY3, NR5A2, RGS13, PTPRK, CDYL2, KIF24, FOXM1, MND1, CCR2, NCS1, LRRN3, NEK2, KIR2DS5, UBE2C, TSPAN17,
FBXO5, ERI1, NRGN, BARX2, SPDL1, FBXO2, KIR3DL2, NTRK1, CCDC141, RAB27A, DNMT3B, ICOS, PITPNM2, KIR2DL3, ESPL1, PDCD1, KIR2DP1, SKA1, CNIH2, TTBK1, CSGALNACT1, COL6A3, EVC, TIMELESS, JMJD4,
TNFSF10, CD80, NEIL3, GGH, LANCL2, TNFRSF18, COPRS, TOP2A, ZNRF1, TIMD4, CENPF, KCNN4, MCM3, PKIA, SUV39H2, CENPE, NAT14, WDHD1, CENPK, HAVCR2, PMCHL2, IRF5, CHAF1A, IFITM10, FANCG,
NACC1, PARK7, KLHL2, LIPC, MAST4, LXN, CCNE2, CENPO, EXO1, DAPK2, HMMR, TMED8, RDH10, CENPM, E2F2, SEMA4A, SPATS2L, BRCA1, CHN1, AIFM2, PHEX, CDCA5, PKMYT1, ORC1, LRRC28,
FKBP1C, NCAPG, RAD51AP1, FANCL, SLC25A10, CDC6, SMIM10L1, SMC2, CHRNA5, SCCPDH, POLQ, DIAPH3, TTK, SFXN2, MCM4, GALNT2, BLM, CD27, TNFRSF9, BATF, PRDM5, LIMS2, PTPRN2, CDKN3, CEP55,
TNFSF4, GFOD1, CCNB1, CD109, SPC25, NUSAP1, CDCA3, MELK, MCM2, CHST2, CDT1, NRM, RAB38, SUOX, KIF20B, KIR2DS3, FABP5, PCTP, MAMLD1, TIGIT, BIRC5, FABP5P3, TOX2, FNDC9, IGFLR1,
KIR2DL1, CXCL13, IFI27L1, PXMP2, LIMA1, GALNT1, NMB, VCAM1, ZMIZ1, CD200R1, CERS6, MCM5, PHTF2, GPR25, SGPP2, AGFG1, RYR2, NUF2, PMCH, KIFC1, NIPAL4, GGT1, CD70, NUDT11, E2F1,
PMCHL1, RMI2, BCAT1, KIR2DL4, STAM, CHAF1B, ARHGEF12, KIF18B, KIR3DP1, PRR11, CCNF, ITGA2, KIR2DS2, POLE2, ITGA7, KIF11, RFC3, GGTLC1, NUDT10, DBH, PHLDA1, RFC4, CDC20, STAMBP, ADAMTS3,
MKI67, KIR3DL1, ZNF880, UBE2T, TNS3, PON2, SHC4, PIF1, TTN, NTHL1, DNMT3A, PRDM1, ATAD2, MTFR2, SRGAP3, SARDH, ZC3H12C, RIBC2, AURKB, IKZF4, CDC45, PON3, NDC80, PAQR4, LAIR1,
TCF19, TIAM1, KIF7, ANKS1B, NCAPG2, TSPAN5, NFIL3, ANLN, ATAD5, CCDC34, CDCA2, PLK1, HIVEP1, INCENP, GPD2, EVC2, BRIP1, ABHD6, MCM8, PRKAR1B, GEM, ZWINT, INPP1, MYO1E, FXYD2

Set: PMC9751405-Table 1.xlsx-Table S5-Table S5 Gene List Of Up-Regulated PD-1-positive Genes
Study: PMC9751405
